Organism: Rattus norvegicus
Source: Gene Ontology annotations
Aspect: biological process
Evidence codes: IEA electronic annotation; ISO sequence orthology; ISS sequence or structural similarity

Genes annotated directly (4):
- Daxx (death-domain associated protein): involved in, ISO
- Ing4 (inhibitor of growth family, member 4): involved in, IEA; ISO
- Ing5 (inhibitor of growth family, member 5): involved in, IEA; ISO
- Kat7 (lysine acetyltransferase 7): involved in, ISS; ISO

GO term: DNA replication-dependent chromatin disassembly
The disruption of nucleosomes during DNA replication to allow the replication machinery to access the DNA.
Identifier: GO:0140889
Parent terms: is a chromatin organization
